Gene set: Human rhinovirus B42 1D
Species: Homo sapiens
Database: Enrichr library Virus-Host PPI P-HIPSTer 2020
Set type: human proteins that interact, or are predicted to interact, with a virus or viral protein
Resource: http://phipster.org/

Genes (41):
- ARHGEF4 (Rho guanine nucleotide exchange factor 4)
- ATM (ATM serine/threonine kinase)
- B2M (beta-2-microglobulin)
- BAG3 (BAG cochaperone 3)
- BRCA1 (BRCA1 DNA repair associated)
- CD101 (CD101 molecule)
- CD4 (CD4 molecule)
- CD8A (CD8 subunit alpha)
- CD8B (CD8 subunit beta)
- CDK2 (cyclin dependent kinase 2)
- CSNK2A1 (casein kinase 2 alpha 1)
- DIAPH1 (diaphanous related formin 1)
- EP300 (EP300 lysine acetyltransferase)
- EZR (ezrin)
- FASLG (Fas ligand)
- FN1 (fibronectin 1)
- GRB2 (growth factor receptor bound protein 2)
- GSK3B (glycogen synthase kinase 3 beta)
- HAPLN1 (hyaluronan and proteoglycan link protein 1)
- ICAM1 (intercellular adhesion molecule 1)
- ICOS (inducible T cell costimulator)
- KIR3DS1 (killer cell immunoglobulin like receptor, three Ig domains and short cytoplasmic tail 1)
- LILRB1 (leukocyte immunoglobulin like receptor B1)
- LILRB2 (leukocyte immunoglobulin like receptor B2)
- NPM1 (nucleophosmin 1)
- SCN2B (sodium voltage-gated channel beta subunit 2)
- SFN (stratifin)
- SRC (SRC proto-oncogene, non-receptor tyrosine kinase)
- SRPK2 (SRSF protein kinase 2)
- STAT1 (signal transducer and activator of transcription 1)
- STAT3 (signal transducer and activator of transcription 3)
- SUMO1 (small ubiquitin like modifier 1)
- VARS1 (valyl-tRNA synthetase 1)
- VCAM1 (vascular cell adhesion molecule 1)
- VSTM2B (V-set and transmembrane domain containing 2B)
- YWHAB (tyrosine 3-monooxygenase/tryptophan 5-monooxygenase activation protein beta)
- YWHAE (tyrosine 3-monooxygenase/tryptophan 5-monooxygenase activation protein epsilon)
- YWHAG (tyrosine 3-monooxygenase/tryptophan 5-monooxygenase activation protein gamma)
- YWHAH (tyrosine 3-monooxygenase/tryptophan 5-monooxygenase activation protein eta)
- YWHAQ (tyrosine 3-monooxygenase/tryptophan 5-monooxygenase activation protein theta)
- YWHAZ (tyrosine 3-monooxygenase/tryptophan 5-monooxygenase activation protein zeta)
